Organism: Xenopus laevis
Source: Alliance of Genome Resources disease annotations
Evidence codes: IEA electronic annotation

Associated genes (2):
- tubb4a.L (tubulin beta 4A class IVa L homeolog): implicated via orthology, IEA based on TUBB4A (Hsa)
- tubb4a.S (tubulin beta 4A class IVa S homeolog): implicated via orthology, IEA based on TUBB4A (Hsa)

Disease: hypomyelinating leukodystrophy 6
A hypomyelinating leukodystrophy characterized by infant or early childhood onset of delayed motor development and gait instability, followed by extrapyramidal movement disorders, progressive spastic tetraplegia, ataxia, hypomyelination, cerebellar atrophy, and atrophy or disappearance of the putamen that has material basis in heterozygous mutation in the TUBB4A gene on chromosome 19p13.
Identifier: DOID:0060798
Synonyms: H-ABC; HABC; HLD6; hypomyelinating leukodystrophy with atrophy of the basal ganglia and cerebellum; hypomyelination with atrophy of basal ganglia and cerebellum
Parent terms: is a autosomal dominant disease; is a hypomyelinating leukodystrophy
